Organism: Mus musculus
Source: MSigDB 2026.2.Mm, BioCarta pathways

Members (9):
- Jak1 (Janus kinase 1)
- Jak2 (Janus kinase 2)
- Jak3 (Janus kinase 3)
- Socs3 (suppressor of cytokine signaling 3)
- Stat1 (signal transducer and activator of transcription 1)
- Stat3 (signal transducer and activator of transcription 3)
- Stat5a (signal transducer and activator of transcription 5A)
- Stat5b (signal transducer and activator of transcription 5B)
- Tyk2 (tyrosine kinase 2)

Gene list: BIOCARTA_IL22BP_PATHWAY
IL22 Soluble Receptor Signaling Pathway. IL-22 is an inflammatory cytokine related to IL-10 that is produced by T cells and that induces a response in cells through a heterodimeric cell surface receptor composed of IL-22R1 and IL-10R2C. One of the actions of IL-22 appears to be the induction of the acute phase inflammatory response in hetapocytes, acting through activation of STATs and transcriptional regulation. A gene with homology to the extracellular domain of the cell surface IL-22R1 receptor component was identified that lacked transmembrane and cytoplasmic domains. The protein derived from this gene was found to bind IL-22 and block its interaction with the cell surface receptor. The IL-22 soluble receptor (IL-22BP, IL-22 binding protein) also blocks some of the downstream effects of IL-22 such as STAT activation and the transcriptional induction of genes involved in the immune and inflammatory responses. The IL-22 soluble receptor may act as an anti-inflammatory agent.
